# detection of chemical stimulus involved in sensory perception of sweet taste

Organism: Drosophila melanogaster
Source: Gene Ontology annotations
Aspect: biological process
Evidence codes: IEA electronic annotation; IMP mutant phenotype

The series of events required for a sweet taste stimulus to be received and converted to a molecular signal.

Genes annotated directly (3):
- Ac78C (Adenylyl cyclase 78C): involved in, IMP PMID:19046378
- Gr5a (Gustatory receptor 5a): involved in, IMP PMID:11566105
- Tmc (Transmembrane channel-like): involved in, IMP (regulates egg-laying behavior) PMID:31184585

Genes annotated directly: involved in, IEA (8):
- Gr64a (Gustatory receptor 64a)
- Gr64f (Gustatory receptor 64f)
- Gr61a (Gustatory receptor 61a)
- Gr64c (Gustatory receptor 64c)
- Gr64d (Gustatory receptor 64d)
- Gr43a (Gustatory receptor 43a)
- Gr64b (Gustatory receptor 64b)
- Gr64e (Gustatory receptor 64e)

Identifier: GO:0001582
Synonyms: perception of sweet taste, detection of chemical stimulus; perception of sweet taste, sensory transduction of chemical stimulus; sensory detection of chemical stimulus during perception of sweet taste; sensory detection of sweet taste; sensory transduction of chemical stimulus during perception of sweet taste; sensory transduction of sweet taste
Parent terms: is a detection of chemical stimulus involved in sensory perception of taste; part of sensory perception of sweet taste
